GO term: quinolinate catabolic process
Species: Rattus norvegicus
Database: Gene Ontology annotations
Description: The chemical reactions and pathways resulting in the breakdown of quinolinate, the anion of quinolinic acid, also known as 2,3-pyridinedicarboxylic acid.
Identifier: GO:0034213
Synonyms: quinolinate breakdown; quinolinate catabolism; quinolinate degradation
Parent terms: is a dicarboxylic acid catabolic process; is a quinolinate metabolic process; is a pyridine-containing compound catabolic process
Aspect: biological process
Evidence codes: IBA biological aspect of ancestor; ISO sequence orthology

Genes annotated directly (1):
- Qprt (quinolinate phosphoribosyltransferase): acts upstream of or within, ISO | involved in, IBA; ISO
